Organism: Mus musculus
Source: Gene Ontology annotations
Aspect: biological process
Evidence codes: IBA biological aspect of ancestor; IDA direct assay; IEA electronic annotation; IMP mutant phenotype; ISO sequence orthology; ISS sequence or structural similarity

Genes annotated directly (15):
- Aldh1l1 (aldehyde dehydrogenase 1 family, member L1): involved in, IMP PMID:7972060
- Dhfr (dihydrofolate reductase): involved in, IDA PMID:360074
- Dmgdh (dimethylglycine dehydrogenase precursor): involved in, ISO
- Ftcd (formiminotransferase cyclodeaminase): involved in, IEA
- Mthfd1 (methylenetetrahydrofolate dehydrogenase (NADP+ dependent), methenyltetrahydrofolate cyclohydrolase, formyltetrahydrofolate synthase): involved in, IMP PMID:15611115; IDA PMID:16150419; IMP (occurs in liver) PMID:23190757; IMP PMID:23704330; 4 more
- Mthfd1l (methylenetetrahydrofolate dehydrogenase (NADP+ dependent) 1-like): involved in, IMP (part of formate biosynthetic process) PMID:23267094; IMP PMID:23267094; IEA
- Mthfd2 (methylenetetrahydrofolate dehydrogenase (NAD+ dependent), methenyltetrahydrofolate cyclohydrolase): involved in, IMP PMID:12024029; IMP PMID:16150419; IMP PMID:19948730; IBA; 1 more
- Mthfd2l (methylenetetrahydrofolate dehydrogenase (NADP+ dependent) 2-like): involved in, ISS; IBA; IEA; ISO; 1 more
- Mthfr (methylenetetrahydrofolate reductase): involved in, IDA PMID:11181567; ISS; IBA; IEA; 1 more
- Mthfs (5, 10-methenyltetrahydrofolate synthetase): involved in, IBA
- Mthfsl (5, 10-methenyltetrahydrofolate synthetase-like): involved in, IBA; ISO
- Sardh (sarcosine dehydrogenase): involved in, ISO
- Shmt1 (serine hydroxymethyltransferase 1 (soluble)): involved in, IMP (happens during S phase) PMID:19513116; IEA; ISO
- Shmt2 (serine hydroxymethyltransferase 2 (mitochondrial)): involved in, IMP (happens during S phase) PMID:19513116; IMP PMID:34383924; IEA
- Tyms (thymidylate synthase): involved in, IDA PMID:22057276; IEA; ISO

GO term: tetrahydrofolate interconversion
The chemical reactions and pathways by which one-carbon (C1) units are transferred between tetrahydrofolate molecules, to synthesize other tetrahydrofolate molecules.
Identifier: GO:0035999
Synonyms: folate cycle; folate transformations
Parent terms: is a one-carbon metabolic process; is a tetrahydrofolate biosynthetic process
